GO term: germline cell cycle switching, mitotic to meiotic cell cycle
Species: Homo sapiens
Database: Gene Ontology annotations
Description: The process in which a germline cell switches cell cycle mode from mitotic to meiotic division.
Identifier: GO:0051729
Synonyms: germline conversion to meiotic cell cycle; germline entry into meiotic cell cycle; germline initiation of meiotic cell cycle
Parent terms: is a cell cycle switching, mitotic to meiotic cell cycle
Aspect: biological process
Evidence codes: IEA electronic annotation; ISS sequence or structural similarity

Genes annotated directly (2):
- MEIOC (meiosis specific with coiled-coil domain): involved in, ISS; IEA
- YTHDC2 (YTH N6-methyladenosine RNA binding protein C2): involved in, ISS; IEA
